melatonin binding (GO:1904408)
Homo sapiens, miEAA, GO Annotations indirect mature

microRNAs (60):
- hsa-miR-3194-3p
- hsa-miR-4279
- hsa-miR-1227-3p
- hsa-miR-3187-3p
- hsa-miR-6836-3p
- hsa-miR-2115-5p
- hsa-miR-1976
- hsa-miR-1278
- hsa-miR-4638-5p
- hsa-miR-4775
- hsa-miR-664a-5p
- hsa-miR-516a-3p
- hsa-miR-4707-3p
- hsa-miR-193a-3p
- hsa-miR-4701-5p
- hsa-miR-7977
- hsa-miR-6778-3p
- hsa-miR-4722-3p
- hsa-miR-320d
- hsa-miR-941
- hsa-miR-6727-3p
- hsa-miR-4429
- hsa-miR-2276-3p
- hsa-miR-4267
- hsa-miR-1307-3p
- hsa-miR-9-3p
- hsa-miR-516b-3p
- hsa-miR-5001-3p
- hsa-miR-320c
- hsa-miR-6789-3p
- hsa-miR-7151-3p
- hsa-miR-4448
- hsa-miR-1304-3p
- hsa-miR-4772-3p
- hsa-miR-892b
- hsa-miR-6728-3p
- hsa-miR-4284
- hsa-miR-193b-3p
- hsa-miR-6890-3p
- hsa-miR-4529-5p
- hsa-miR-4794
- hsa-miR-6741-3p
- hsa-miR-3190-5p
- hsa-miR-1228-3p
- hsa-miR-320a-3p
- hsa-miR-4735-5p
- hsa-miR-576-3p
- hsa-miR-7162-5p
- hsa-miR-6829-3p
- hsa-miR-320b
- hsa-miR-4268
- hsa-miR-1247-3p
- hsa-miR-6772-3p
- hsa-miR-6796-3p
- hsa-miR-4715-3p
- hsa-miR-4258
- hsa-miR-6765-3p
- hsa-miR-6747-3p
- hsa-miR-6791-3p
- hsa-miR-122-3p
